# nuclear membrane organization

Organism: Homo sapiens
Source: Gene Ontology annotations
Aspect: biological process
Evidence codes: IBA biological aspect of ancestor; IDA direct assay; IMP mutant phenotype; ISS sequence or structural similarity

A process that is carried out at the cellular level which results in the assembly, arrangement of constituent parts, or disassembly of the nuclear inner or outer membrane.

Genes annotated directly (7):
- EMD (emerin): involved in, IMP PMID:32923640
- LEMD2 (LEM domain nuclear envelope protein 2): involved in, IBA
- NEMP1 (nuclear envelope integral membrane protein 1): involved in, IMP PMID:32923640
- TMEM43 (transmembrane protein 43): acts upstream of or within, IDA PMID:18230648 | involved in, IBA
- TOR1A (torsin family 1 member A): involved in, ISS; IBA
- TOR1AIP1 (torsin 1A interacting protein 1): involved in, IBA
- TOR1B (torsin family 1 member B): involved in, IBA

Further genes annotated to more specific terms (37):
LPIN1, PRKCB, CHMP4BP1, CHMP6, VPS4A, CHMP3, CHMP5, CHMP4C, PLK1, VPS4B, REEP4, SIRT2, NEK6, REEP3, CHMP4A, CHMP4B, AKAP8L, VRK1, PRKCA, CHMP1B, CHMP1A, CHMP2B, SPAST, CTDNEP1, GPER1,
PADI4, RCC1, CDK1, DCTN1, TARDBP, CHMP7, CHMP2A, ATR, BROX, BANF1, ANKLE2, UBE2I

Identifier: GO:0071763
Synonyms: nuclear membrane organisation
Parent terms: is a membrane organization; part of nuclear envelope organization
Child terms with annotated genes: nuclear fragmentation involved in apoptotic nuclear change (1); nuclear membrane reassembly (23); nuclear membrane disassembly (12); nuclear inner membrane organization (1); mitotic nuclear membrane organization (10)
